ammon gyrus development (GO:0021541)
Homo sapiens, miEAA, GO Annotations indirect mature

microRNAs (18):
- hsa-miR-3941
- hsa-miR-4789-3p
- hsa-miR-215-5p
- hsa-miR-5011-5p
- hsa-miR-377-3p
- hsa-miR-3119
- hsa-miR-19b-3p
- hsa-miR-374a-5p
- hsa-miR-190a-3p
- hsa-miR-1277-5p
- hsa-miR-4789-5p
- hsa-miR-30b-5p
- hsa-miR-130b-3p
- hsa-miR-362-3p
- hsa-miR-192-5p
- hsa-miR-8485
- hsa-miR-329-3p
- hsa-miR-603
